GO term: negative regulation of protein-containing complex assembly
Species: Danio rerio
Database: Gene Ontology annotations
Description: Any process that stops, prevents, or reduces the frequency, rate or extent of protein complex assembly.
Identifier: GO:0031333
Synonyms: down regulation of protein complex assembly; down-regulation of protein complex assembly; downregulation of protein complex assembly
Parent terms: is a regulation of protein-containing complex assembly; is a negative regulation of cellular component organization
Regulates: negatively regulates protein-containing complex assembly
Child terms with annotated genes: negative regulation of protein polymerization (34); negative regulation of NLRP3 inflammasome complex assembly (5)
Aspect: biological process
Evidence codes: ISS sequence or structural similarity

Genes annotated directly (1):
- aida (axin interactor, dorsalization associated): involved in, ISS (has input UniProtKB:O35625)

Further genes annotated to more specific terms (39):
cisha, hip1ra, abhd8b, tbcd, zdhhc12a, kank1b, add1, cptp, sptb, kank4, vill, sptbn1, inpp5jb, kank2, lmod1b, add3b, kank1a, gsna, capzb, ssh1a, si:ch211-203d1.3, abhd8a, lmod1a, ssh1b, ssh2b,
hip1rb, zdhhc12b, sptbn2, ssh2a, lmod3, scinlb, tmod2, add2, twf2b, tmod1, scin, lmod2a, lmod2b, flii
